Organism: Homo sapiens
Source: miEAA, GO Annotations mature

microRNAs (3):
hsa-miR-199a-3p hsa-miR-199b-3p hsa-miR-590-3p

microRNA set: positive regulation of cardiac muscle tissue regeneration (GO:1905180)
